# DHX8

Organism: Homo sapiens
Source: Enrichr library BioPlex 2017
Set type: proteins that physically interact with the named protein or belong to its complex
Resource: http://bioplex.hms.harvard.edu/

Genes (25):
AHCYL2, PPIE, RPL18A, SRPK1, SYF2, CDX1, NKAPD1, SNW1, CDC40, RPL36AL, MORC2, RPL26L1, CRNKL1, CACTIN, NUDCD1, CHCHD10, ISY1, PNN, AHCYL1, AQR, JMJD6, XAB2, SNIP1, CCDC12, H1-6
